impaired fine motor coordination
Mus musculus, Mouse Genome Informatics, Mammalian Phenotype annotations of single-gene genotypes

reduced ability to coordinate movement of small muscle groups

Identifier: MP:0014587
Parent terms: is a impaired coordination

Genes whose perturbation gives this phenotype (5):
- Cntnap1 (contactin associated protein-like 1): Ccr10/Cntnap1<tm1Bhat>/Ccr10/Cntnap1<tm1Bhat> PMID:37862170; Cntnap1<em1Bhat>/Ccr10/Cntnap1<tm1Bhat> PMID:37862170; Cntnap1<em2Bhat>/Ccr10/Cntnap1<tm1Bhat> PMID:37862170
- Thoc2 (THO complex 2): Thoc2<em1Gecz>/Y PMID:38331934
- Gars1 (glycyl-tRNA synthetase 1): Gars1<C201R>/Gars1<+> PMID:19470612
- Ccr10 (C-C motif chemokine receptor 10): Ccr10/Cntnap1<tm1Bhat>/Ccr10/Cntnap1<tm1Bhat> PMID:37862170
- Cacna1a (calcium channel, voltage-dependent, P/Q type, alpha 1A subunit): Cacna1a<Wb>/Cacna1a<+> PMID:17376154; Cacna1a<Wb>/Cacna1a<Wb> PMID:17376154; Cacna1a<tg-la>/Cacna1a<Wb> PMID:17376154
